MP_ABNORMAL_RADIAL_GLIAL_CELL_NUMBER
Mus musculus, MSigDB 2026.2.Mm, Mammalian Phenotype Ontology

anomaly in the number of the supporting cells of the developing central nervous system that guide neuronal migration during development and exchange metabolites with developing and migrating neurons; these cells differentiate into astrocytes and some neuronal types in the adult

Exact source: MP:0020387

Members (6):
Bloc1s2, Foxg1, Gatad2b, Nr2e1, Nrg1, Wdfy3
